# Harderian gland development

Organism: Homo sapiens
Source: Gene Ontology annotations
Aspect: biological process
Evidence codes: IEA electronic annotation

The process whose specific outcome is the progression of the Harderian gland over time, from its formation to the mature structure. The Harderian gland is an anterior orbital structure usually associated with the nictitating membrane, and produces and secretes a variety of substances to the eye, depending upon the species.

Genes annotated directly (1):
- ALDH1A3 (aldehyde dehydrogenase 1 family member A3): involved in, IEA

Identifier: GO:0070384
Parent terms: is a gland development
